microRNA set: SNX16
Species: Homo sapiens
Database: miEAA, NPInter mature

microRNAs (78):
hsa-miR-106a-3p hsa-miR-106b-3p hsa-miR-1244 hsa-miR-1271-5p hsa-miR-1276 hsa-miR-1297 hsa-miR-130b-3p hsa-miR-142-3p hsa-miR-148a-3p hsa-miR-148b-3p hsa-miR-152-3p hsa-miR-154-3p hsa-miR-15b-3p hsa-miR-17-3p hsa-miR-182-3p hsa-miR-186-3p hsa-miR-205-3p hsa-miR-2052 hsa-miR-20a-3p hsa-miR-20b-3p hsa-miR-26a-2-3p hsa-miR-26b-3p hsa-miR-302a-3p hsa-miR-302b-3p hsa-miR-302c-3p
hsa-miR-302d-3p hsa-miR-302e hsa-miR-3133 hsa-miR-3143 hsa-miR-3145-3p hsa-miR-32-3p hsa-miR-335-3p hsa-miR-340-3p hsa-miR-34a-3p hsa-miR-362-3p hsa-miR-372-3p hsa-miR-373-3p hsa-miR-374a-3p hsa-miR-4282 hsa-miR-4311 hsa-miR-487a-3p hsa-miR-499a-3p hsa-miR-519a-3p hsa-miR-519b-3p hsa-miR-519c-3p hsa-miR-519d-3p hsa-miR-520a-3p hsa-miR-520b-3p hsa-miR-520c-3p hsa-miR-520d-3p
hsa-miR-520e-3p hsa-miR-526b-3p hsa-miR-545-3p hsa-miR-548c-3p hsa-miR-548h-5p hsa-miR-548i hsa-miR-548k hsa-miR-548l hsa-miR-548p hsa-miR-548s hsa-miR-548w hsa-miR-551b-3p hsa-miR-5590-3p hsa-miR-569 hsa-miR-570-3p hsa-miR-583 hsa-miR-590-3p hsa-miR-607 hsa-miR-618 hsa-miR-629-3p hsa-miR-656-3p hsa-miR-664a-3p hsa-miR-758-3p hsa-miR-890 hsa-miR-9-3p
hsa-miR-93-3p hsa-miR-944 hsa-miR-96-3p
